Barrett's esophagus
Homo sapiens, miEAA, MNDR precursor

microRNAs (150):
hsa-let-7a-1, hsa-let-7a-2, hsa-let-7a-3, hsa-let-7b, hsa-let-7c, hsa-let-7d, hsa-let-7e, hsa-let-7f-1, hsa-let-7f-2, hsa-mir-1-1, hsa-mir-1-2, hsa-mir-101-1, hsa-mir-101-2, hsa-mir-103a-1, hsa-mir-103a-2, hsa-mir-103b-1, hsa-mir-103b-2, hsa-mir-105-1, hsa-mir-105-2, hsa-mir-1233-1, hsa-mir-1233-2, hsa-mir-124-1, hsa-mir-124-2, hsa-mir-124-3, hsa-mir-125b-1,
hsa-mir-125b-2, hsa-mir-128-1, hsa-mir-128-2, hsa-mir-1285-1, hsa-mir-1285-2, hsa-mir-129-1, hsa-mir-129-2, hsa-mir-1302-1, hsa-mir-1302-2, hsa-mir-1302-3, hsa-mir-1302-4, hsa-mir-1302-5, hsa-mir-1302-6, hsa-mir-1302-7, hsa-mir-1302-8, hsa-mir-133a-1, hsa-mir-133a-2, hsa-mir-135a-1, hsa-mir-135a-2, hsa-mir-138-1, hsa-mir-138-2, hsa-mir-141, hsa-mir-143, hsa-mir-145, hsa-mir-153-1,
hsa-mir-153-2, hsa-mir-15b, hsa-mir-16-1, hsa-mir-16-2, hsa-mir-181a-1, hsa-mir-181a-2, hsa-mir-181b-1, hsa-mir-181b-2, hsa-mir-192, hsa-mir-194-1, hsa-mir-194-2, hsa-mir-196a-1, hsa-mir-199a-1, hsa-mir-199a-2, hsa-mir-19b-1, hsa-mir-19b-2, hsa-mir-200a, hsa-mir-200b, hsa-mir-200c, hsa-mir-203a, hsa-mir-21, hsa-mir-218-1, hsa-mir-218-2, hsa-mir-223, hsa-mir-24-1,
hsa-mir-24-2, hsa-mir-26a-1, hsa-mir-26a-2, hsa-mir-29b-1, hsa-mir-29b-2, hsa-mir-30c-1, hsa-mir-30c-2, hsa-mir-31, hsa-mir-3130-1, hsa-mir-3130-2, hsa-mir-3179-1, hsa-mir-3179-2, hsa-mir-3179-3, hsa-mir-320b-1, hsa-mir-320b-2, hsa-mir-320c-1, hsa-mir-320c-2, hsa-mir-320d-1, hsa-mir-320d-2, hsa-mir-329-1, hsa-mir-329-2, hsa-mir-375, hsa-mir-376a-1, hsa-mir-376a-2, hsa-mir-378d-1,
hsa-mir-378d-2, hsa-mir-429, hsa-mir-450a-1, hsa-mir-450a-2, hsa-mir-486-1, hsa-mir-509-1, hsa-mir-509-2, hsa-mir-509-3, hsa-mir-512-1, hsa-mir-512-2, hsa-mir-513a-1, hsa-mir-513a-2, hsa-mir-514a-1, hsa-mir-514a-2, hsa-mir-514a-3, hsa-mir-515-1, hsa-mir-515-2, hsa-mir-516a-1, hsa-mir-516a-2, hsa-mir-516b-1, hsa-mir-516b-2, hsa-mir-518a-1, hsa-mir-518a-2, hsa-mir-519a-1, hsa-mir-519a-2,
hsa-mir-521-1, hsa-mir-521-2, hsa-mir-526a-1, hsa-mir-526a-2, hsa-mir-548a-1, hsa-mir-548a-2, hsa-mir-548a-3, hsa-mir-548d-1, hsa-mir-548d-2, hsa-mir-550a-1, hsa-mir-550a-2, hsa-mir-550a-3, hsa-mir-550b-1, hsa-mir-550b-2, hsa-mir-7-1, hsa-mir-7-2, hsa-mir-7-3, hsa-mir-9-1, hsa-mir-9-2, hsa-mir-9-3, hsa-mir-92a-1, hsa-mir-92a-2, hsa-mir-941-1, hsa-mir-941-3, hsa-mir-941-4
